Organism: Mus musculus
Source: Mouse Genome Informatics, Mammalian Phenotype annotations of single-gene genotypes

Genes whose perturbation gives this phenotype (8):
- Cacna1a (calcium channel, voltage-dependent, P/Q type, alpha 1A subunit): Cacna1a<tg-rol>/Cacna1a<tg-rol> PMID:18653245
- Cdc42ep4 (CDC42 effector protein 4): Cdc42ep4<tm1.1Ksh>/Cdc42ep4<tm1.1Ksh> PMID:26657011
- Clstn1 (calsyntenin 1): Clstn1<tm1.1Uge>/Clstn1<tm1.1Uge> PMID:24966372
- Dlg3 (discs large MAGUK scaffold protein 3): Dlg3<tm1Grnt>/Y PMID:27466188
- Gabrb3 (GABRB3, gamma-aminobutyric acid type A receptor subunit beta 3): Gabrb3<tm2.1Uru>/Gabrb3<tm2.1Uru> PMID:26627235
- Grid2 (glutamate receptor, ionotropic, delta 2): Grid2<tm1Mmsh>/Grid2<tm1Mmsh> PMID:17978051
- Lzts1 (leucine zipper, putative tumor suppressor 1): Lzts1<tm1Kso>/Lzts1<tm1Kso> PMID:26490870
- Slc1a3 (solute carrier family 1 (glial high affinity glutamate transporter), member 3): Slc1a3<tm1Wst>/Slc1a3<tm1Wst> PMID:15363892

Phenotype: prolonged excitatory postsynaptic current decay time
increase in the retention time of extracellular glutamate following stimulation
Identifier: MP:0011273
Synonyms: prolonged excitatory post-synaptic current decay time
Parent terms: is a abnormal excitatory postsynaptic currents
